# ichthyosis

Organism: Rattus norvegicus
Source: Alliance of Genome Resources disease annotations
Evidence codes: IEA electronic annotation; IMP mutant phenotype

A skin disease characterized by drying and scaling of skin with the accumulation of thick scales and cracks that may be painful or bleed.

Associated genes (9):
- Slc27a4 (solute carrier family 27 member 4): implicated via orthology, IEA based on SLC27A4 (Hsa)
- Asprv1 (aspartic peptidase, retroviral-like 1): implicated via orthology, IEA based on ASPRV1 (Hsa)
- Mdm2 (MDM2 proto-oncogene): marker via orthology, IEA based on MDM2 (Hsa) | implicated, IMP PMID:24005053
- Abhd4 (abhydrolase domain containing 4, N-acyl phospholipase B): implicated via orthology, IEA based on ICT1 (Sce)
- Igfbp3 (insulin-like growth factor binding protein 3): marker via orthology, IEA based on IGFBP3 (Hsa)
- Krt2 (keratin 2): implicated via orthology, IEA based on KRT2 (Hsa)
- Abhd5 (abhydrolase domain containing 5, lysophosphatidic acid acyltransferase): implicated via orthology, IEA based on ICT1 (Sce)
- Elovl1 (ELOVL fatty acid elongase 1): implicated via orthology, IEA based on ELOVL1 (Hsa)
- Klk11 (kallikrein related-peptidase 11): implicated via orthology, IEA based on KLK11 (Hsa)

Further genes annotated to more specific terms (48):
- Casp14 (caspase 14)
- Piga (phosphatidylinositol glycan anchor biosynthesis, class A)
- Gjb2 (gap junction protein, beta 2)
- Alox12b (arachidonate 12-lipoxygenase, 12R type)
- Lipn (lipase, family member N)
- Aldh3b3 (aldehyde dehydrogenase 3 family, member B3)
- Orai1 (ORAI calcium release-activated calcium modulator 1)
- Cers3 (ceramide synthase 3)
- Pnpla2 (patatin like domain 2, triacylglycerol lipase)
- Pnpla1 (patatin like domain 1, omega-hydroxyceramide transacylase)
- Krt1 (keratin 1)
- Phgdh (phosphoglycerate dehydrogenase)
- Gnpnat1 (glucosamine-phosphate N-acetyltransferase 1)
- Ercc2 (ERCC excision repair 2, TFIIH core complex helicase subunit)
- Sts (steroid sulfatase)
- Abca12 (ATP binding cassette subfamily A member 12)
- Klk5 (kallikrein related-peptidase 5)
- Lbr (lamin B receptor)
- Prss8 (serine protease 8)
- Tgm1 (transglutaminase 1)
- Jup (junction plakoglobin)
- Aldh3b2l1 (aldehyde dehydrogenase 3 family, member B2 like 1)
- Lrp1 (LDL receptor related protein 1)
- Acsl4 (acyl-CoA synthetase long-chain family member 4)
- Spink5 (serine peptidase inhibitor, Kazal type 5)
- Nsdhl (NAD(P) dependent 3-beta-hydroxysteroid dehydrogenase NSDHL)
- Aldh3a2 (aldehyde dehydrogenase 3 family, member A2)
- St14 (ST14 transmembrane serine protease matriptase)
- Pnpla5 (patatin like domain 5, triacylglycerol lipase)
- Foxp3 (forkhead box P3)
- Sult2b1 (sulfotransferase family 2B member 1)
- Krt10 (keratin 10)
- Pnpla3 (patatin like domain 3, 1-acylglycerol-3-phosphate O-acyltransferase)
- Gba1 (glucosylceramidase beta 1)
- Aldh3b2 (aldehyde dehydrogenase 3 family, member B2)
- Nipal4 (NIPA-like domain containing 4)
- Pigl (phosphatidylinositol glycan anchor biosynthesis, class L)
- Aldh3a1 (aldehyde dehydrogenase 3 family, member A1)
- Cst6 (cystatin E/M)
- Flg (filaggrin)
- Stim1 (stromal interaction molecule 1)
- Mbtps2 (membrane-bound transcription factor peptidase, site 2)
- Aldh3b1 (aldehyde dehydrogenase 3 family, member B1)
- Gnpnat1-ps1 (glucosamine-phosphate N-acetyltransferase 1, pseudogene 1)
- Cyp4f39 (cytochrome P450, family 4, subfamily f, polypeptide 39)
- Sdr9c7 (short chain dehydrogenase/reductase family 9C, member 7)
- Aloxe3 (arachidonate epidermal lipoxygenase 3)
- Acsl3 (acyl-CoA synthetase long-chain family member 3)

Identifier: DOID:1697
Synonyms: ichthyoses; non-syndromic ichthyosis; xeroderma; xerodermas
Parent terms: is a keratosis; is a Skin Abnormalities; is a Infant, Newborn, Diseases
Child terms with annotated genes: Stormorken syndrome (2); autosomal recessive congenital ichthyosis (27); bullous congenital ichthyosiform erythroderma (1); Neu-Laxova syndrome 1 (1); keratosis pilaris atrophicans (4); photosensitive trichothiodystrophy 1 (1); CHIME syndrome (1); Sjogren-Larsson syndrome (8); X-linked ichthyosis (2); ichthyosis vulgaris (2); epidermolytic hyperkeratosis (3); IFAP Syndrome (1); Keratitis-Ichthyosis-Deafness Syndrome (1)
